Gene class: Activator
Species: Homo sapiens
Database: Human Protein Atlas

Genes (708):
MED4 BMAL1 HSF2 PAGE4 SREBF2 CPEB1 ZGLP1 ZFX NFATC4 TCERG1 ETV1 CARF MED16 SS18L1 ZNF143 PNRC2 HSF5 NEUROD6 DLX1 ZXDC STAT6 XRCC5 MITF SOX1 SOX5
RORC ZBTB48 SOX9 GATA5 TFAP2A CIDEC ASH1L FOXF1 KAT5 CEBPE MED13 CITED1 NFE2 SOX17 NME2 NR5A1 STAT5B ELK4 ATF6 MED22 SOX15 ZNF423 IRF2BP2 SPIB GPS2
RFX5 MED12L FOXO3 RAI1 UBTF SIX5 CEBPA EAF2 DDX1 SEC14L2 ZNF398 SOX21 SP2 E2F7 E2F1 MED12 ELF1 ZXDA MYRF NPAS2 KLF17 IRF1 TBL1XR1 MLXIP CTNNB1
TP53INP1 NANOG PURB PPARA CLOCK NFATC3 IRF9 SBNO2 TRA2B ISL1 KLF11 NAT14 DDX11 KLF6 ACSS2 DAPK3 NUPR1 CELF1 GRHL1 ATF2 TCF7L1 MED6 POU2AF1 ZNF322 AR
SP1 ZNF496 AHDC1 USP16 MED7 CAVIN4 CREM HNRNPU NFIL3 PLAG1 MEF2D HIP1 ELF2 ATAD2 ZBED4 XBP1 FOXC2 FOXA3 LCOR TFAP2C GLIS2 IKZF1 STAT4 RUVBL1 SETD1A
MEF2C STAT1 PTBP1 FMR1 FOXR1 BIRC2 IGHMBP2 USP21 BACH2 PHOX2A YY1 LMX1B MED21 SP5 GRHL2 PPARD NFIC LCORL NCOA3 RREB1 ILF2 IER5 THRAP3 TFAP4 NCOA6
PRDM10 ATOH1 NKX2-1 TFAP2E FHL3 HINFP CSRNP3 IRF4 MED24 FOXH1 CXXC1 LIN54 GATA4 POU4F2 ATF6B ZEB1 IFI16 CDC5L KLF7 RORB EDF1 ARGFX AIRE ZNF318 BZW1
TEAD3 ZIC1 RUVBL2 HTATSF1 WWTR1 TGFB1I1 CAMTA2 ECD CITED4 NOL11 CREB1 PRDM16 ZBTB38 SRCAP SP7 BRPF1 RBM4 MYF5 TFEB TBL1X ABRA RUNX1 TP53BP1 ZNF335 NFATC2
LHX3 ZFPM2 PITX1 NEUROD1 RBMY1A1 KAT6B MED14 CHCHD2 MLX POU2F1 TP53 TACC1 MED27 MED18 NHLH2 RBMX EBF4 DHX9 NEUROG1 CREB3L4 PSPC1 SP3 NFIB TCF15 CREBBP
NFKB1 PBX2 TEAD4 PPRC1 EAF1 NOTCH3 TACO1 GLI3 MED13L HAND1 ZIC3 SETD2 SOX2 POU2F2 CTCF ZZEF1 NFE2L1 ZFPM1 HLTF SREBF1 ELF3 PBX1 DLX2 GLIS1 ZNF3
NPAS4 GFI1B GLI1 E2F4 HIVEP1 ZNF410 CNOT6 BATF PBX4 FOXF2 RRP1B ZBTB49 SOX11 NKX2-2 UXT ZFP42 PRDM12 CHD8 DLX3 KLF13 NR2C2 MED26 BCL6 RELB TCF4
NR1H2 CTCFL KCTD19 POU2AF3 MED25 MYCN NRL MAX ALX4 ZIC2 DMTF1 CALCOCO1 GLI2 NR5A2 NR2C1 NR1I3 SERTAD3 CIITA FOXC1 PNRC1 CREB3 NKX2-6 CSRNP1 PPARGC1B RBPJ
WWC1 NR1D1 FOXO1 LEO1 PAX1 ATF4 EPC1 KLF2 MAF SETD7 POU5F1B PURA PMF1 BCL3 EIF2AK4 NFX1 SETSIP ESR1 CRTC3 JUND MAML1 EGR1 IRF7 DNMT1 POU3F1
DLX5 MED17 MEOX1 TFAP2B NR1H3 TWIST1 GATA1 TCF7 SOX12 FOXI1 MRGBP BDP1 ETV4 SOX18 CPEB3 CRTC2 TP53INP2 TEAD1 MED1 NR2F2 ZBTB14 MYBBP1A FOXO6 NCOA2 SUPT5H
ABCF1 ARID5A NSD1 HSF4 PPARGC1A TOX3 ATF7 MLLT3 BATF3 BCL9L CCAR2 SMARCA2 DBP NR1I2 DMAP1 SRF CEP290 NFYB PHF11 CHURC1 CCAR1 HNRNPK GLIS3 ZNF16 STAT2
HSF1 NFE2L2 SUPT4H1 TEAD2 FOXI2 SRRT TFEC NIPBL CEBPG TLX2 DHX36 PITX3 HNF1B FOXK1 TP73 NEUROG3 ACAD8 RUNX3 JUN EBF3 FLI1 ZNF367 IRF2 FOXM1 TBL1Y
ELK3 MED23 HNF4A TFAM MYBL1 MNDA ZMIZ1 ACTR6 ZBTB33 RAD21 TP63 NFYC CREB5 ONECUT2 PLAGL2 TBX21 MTA1 ELF5 NOTCH4 SETD1B MAML3 SRY PDPK1 BRWD1 DUX4
EYA3 TEF MYOD1 EBF2 ESRRG DNMT3B ONECUT3 ITGB3BP EYA1 ELF4 HNRNPUL1 MEAF6 ENY2 ERBB2 CSRNP2 LEF1 MAMLD1 BACH1 MED19 FAM120B E2F3 PELP1 CELF3 PNN ZNF521
RBAK DNER REL FOXJ1 NEUROD2 IRF3 VSX2 BRF2 PHF8 YAP1 MEOX2 SPI1 MED30 FOXP3 PKNOX1 NR2F1 MTF1 MED28 CEBPZ CCNC MAML2 FOXO4 NFKBIZ DPF3 MLLT1
NFKB2 SS18 GATA6 KLF3 EDRF1 ZNF638 MED10 EOMES LPXN NCOA7 FOXA2 BMAL2 ING5 MRTFB DNAJC2 SOX30 HIF1A KLF1 BRDT MED9 PHOX2B BSX YBX1 RELA CELF4
E2F8 NR1D2 GATA2 NFAT5 MYC RFXANK PREB NCOA5 MYB PCBD1 E2F2 ISX SUB1 MMS19 TET1 SRA1 DYNLL1 PDX1 CIRBP DCANP1 SFPQ NRIP1 MAFA KLF15 ZFY
MED31 AHR CDK8 BATF2 CEBPB ACTL6A LHX2 YY2 PML CRTC1 TBX19 RBM39 TCF7L2 RORA NONO NR1H4 SIX1 ATXN7L3 SOX4 KMT2C NFATC1 SOX7 TRERF1 ATF5 SOX10
APEX1 RTF1 PHF5A PPARG SCYL1 NEUROG2 APBB1 ONECUT1 GSX1 SOX6 POU3F2 IKZF2 CREB3L3 CIDEA SPEN FOXK2 TFDP2 MAMSTR EYA4 AKNA NACA ATF7IP2 ATF1 ZNF541 ZNF750
ZXDB NOTCH1 ARNT MED8 POU1F1 FOXA1 GATA3 MED15 NCOA4 STAT3 ATF7IP JADE1 ERBB4 RFX1 PRDM15 KAT2B MCIDAS ZNF219 MEF2B NKX6-1 SPDEF ALX1 POU2AF2 CDX2 MYOCD
SHOX PLAGL1 KAT8 MEIS2 ZNF326 ASCL1 BRF1 CEBPD TRRAP CDX1 EBF1 SMARCA4 ZNF260 NR2E1 ZNF304 PHF2 EYA2 FOXJ2 RBPMS FOXD3 CITED2 RBM4B ATMIN NEUROD4 EGR2
FLII TCF20 NOTCH2 KDM3A BRCA1 ARID5B ZNF609 CREB3L2 IRF8 CPHXL ELK1 MYOG GPBP1 HELZ2 SCX RNF4 LMX1A ZSCAN21 NFIX RFX4 NPAT CREB3L1 CNOT9 MEIS1 HNRNPDL
NFYA CREBL2 FAM170A ZNF480 LPP CRX EPAS1 TFDP1 TFAP2D TFE3 STOX1 GCN1 MN1 THAP11 SMARCB1 DDIT3 TXN KDM5A KAT6A SUPT3H PRDM2 PTOV1 ZFHX3 MACC1 E2F5
ZNF354A PRDM5 NRF1 KLF5 USP22 STAT5A PBX3 AFF3 TBXT TDG RFC1 NFIA VEZF1 MED11 UTF1 MAFB MEF2A TERF2IP MED29 ESR2 DACH1 XRCC6 NFE2L3 MYSM1 PRDM9
SP4 MED20 NCOA1 PITHD1 KLF4 POU4F3 CAMTA1 SMARCA1
